Organism: Homo sapiens
Source: ChEA3 tissue library, brain
Content: genes co-expressed with the factor in samples of this tissue

Co-expressed genes (300):
SPI1 NCF4 HLA-G LGMNP1 AC005795.1 FTH1P5 AP000593.5 GNAI2P1 FTH1P2 SLC9B1P2 PIK3R5 POTEKP RP11-481K9.4 P2RY10 RP11-396C23.3 ACTR3P3 RP11-451J24.1 PFN1P11 RP11-136G2.1 PFN1P10 FTMT RP11-804M7.2 RP11-1036E20.7 RP11-815J4.5 SNRPCP15
CD3D AC104389.32 RP3-432I18.1 ACTG1P21 HLA-K SNRPCP8 CCL22 SAR1AP1 EIF1P4 CYCSP48 RP11-543B16.2 PRR13P4 GAPDHP29 SIRPG CFL1P4 RP11-416L21.2 IGHM B3GNT2P1 ACTBL2 LIPJ AP1B1P2 RP11-344H11.5 SHC1P1 UBBP1 HCK
RP11-385M4.2 SLC25A5P8 RP11-549B18.3 CAP1P2 AC079305.5 COX6CP16 RPL30P2 IGLV1-44 COX5BP1 RP11-305L7.5 LA16C-3G11.7 COX6CP10 SDC4P SNAP23P1 IGLC2 LCP1 CCNQP2 RP11-514O12.4 RP11-241F15.9 RP11-467L13.4 RP11-147K6.2 AC079112.1 RP11-77P16.1 KB-1205A7.1 PGAM1P2
C3AR1 CCNQP1 CCL17 RP11-716A19.3 RP3-520B18.1 SDHDP2 RP11-76H14.5 IGHV4-4 UBBP3 IGKV2-30 RP4-639J15.2 SUMO1P1 SLC31A1P1 RP11-249C24.12 CCNQP3 SAA2 EIF4A1P10 GAPDHP44 AC092573.2 RP4-744I24.4 CLIC1P1 RP11-361A23.3 ALDOAP2 BATF RP11-467N20.7
UBE2WP1 IGLC3 PTP4A1P2 HINT1P2 ATP5PBP7 RP11-322A17.1 TECRP2 TUBB1P1 RP3-400B16.2 XTBD1P1 IGHJ6 NECAP1P1 ATP5F1BP1 IGLV1-47 RPL7P5 RP11-177C12.4 RP11-452K20.1 ARL6IP1P1 HSPA8P14 IGLV2-11 SLC25A5P5 IGKV3-11 GAPDHP63 RP11-343B5.1 RP11-958J22.2
RP4-580O19.2 AC006445.6 RP11-109P14.8 SIGLEC17P PSAT1P2 TUBB8P6 RP11-30K9.7 HMGB1P12 ATP5MC1P6 RPS15AP9 RP11-219G17.6 CNN2P10 CCR5 RP4-654C18.1 BTF3P7 GAPDHP65 RP11-804H8.5 ALDH7A1P3 MYO1F CXCR3 RP11-641C17.1 TUBB8P9 DPP3P2 PKMP2 POTEJ
RP11-92C4.4 RP11-259P15.4 CD2 GPX1P1 RP11-126D17.1 RP11-480I12.2 TUBB4BP7 RP11-615I2.3 DAZAP2P1 FTH1P16 IGKV1-16 DYNLL1P3 SERPINB11 RP11-166J22.1 RP13-313G19.2 CTD-2060F24.1 MT1P3 RPL35P5 RP11-440K22.1 RP3-426I6.2 RP11-365O16.1 TRAV3 FTLP16 ALDOAP1 CTC-448F2.3
AC000077.2 CSF1R RAP1BP1 PFN1P1 MRPL2P1 RP11-555H23.1 RP4-803A2.1 RANP6 CYCSP27 EBI3 RP11-68D16.1 PPIAP22 RP11-471J7.1 RP11-672L10.5 AC113404.1 RP6-29D12.3 CTD-2533K21.1 HPRT1P3 TRBC1 IGLV3-1 CYBB DHRS9 RP11-59O2.1 HPRT1P2 CYP4F9P
MTHFD2P3 AIF1 IGHA1 AC009474.1 GAPDHP51 PKMP4 CTA-714B7.4 RP11-60C6.8 RP11-286H14.4 UBE2Q2P9 UGT1A6 EIF4A1P6 ACOD1 PSMD8P1 CD5L ATP5MC1P7 MRM3P2 BMI1P1 RP3-406A7.1 PARVG VTI1BP3 NUTF2P3 PEBP1P2 NCKAP1L DPP3P1
FCF1P4 BTF3P9 UBBP4 CYSLTR2 AC111200.7 YWHABP1 RP11-253I19.4 AC099535.4 RP11-351O1.4 LAPTM5 HCLS1 IFNG ATP5F1AP7 AC114737.3 ARHGAP30 RHBDF1P1 THAP12P6 ATP6V1E1P1 RP5-882O7.1 RP5-837J1.1 CTD-2313D3.1 TMED10P1 AC021021.1 APBB1IP RP11-392C20.1
IGLV2-23 GMFBP1 C1DP2 H3-5 WAS HLA-N BPIFB2 PKLR AC013267.1 PRKAR1AP1 NUCLEOLINP2 RP11-344L21.1 AC114755.4 RP5-1158E12.2 CHCHD3P1 CTSA CYP4F23P INTS6 IGHV5-51 MEIOB ABCC3 RP11-329A14.2 NUS1P4 IGLV2-8 IGKV1-8
CTD-2501O3.2 RP11-6F2.3 DOCK11P1 TRGVB CTB-1I21.2 OR6F1 CCT4P1 IGLV2-14 RPL17P51 ALOX5AP TOMM20P2 CRYBA2 RP1-101G11.2 AC006042.8 AC010095.6 AC018442.1 FTLP17 AC083862.6 RP6-191P20.3 SASH3 IL10RA ACTBP11 RP13-198D9.4 RP11-275F13.3 CTD-2350C19.5

Transcription factor: IRF5 (interferon regulatory factor 5)
